Organism: Saccharomyces cerevisiae S288C
Source: Gene Ontology annotations
Aspect: molecular function
Evidence codes: IBA biological aspect of ancestor; IDA direct assay; IEA electronic annotation; RCA reviewed computational analysis

Genes annotated directly (1):
- MET1: enables, IDA PMID:10051442; IEA; IBA; RCA (part of siroheme biosynthetic process; occurs in cytosol; has input uroporphyrinogen III(8-); has input S-adenosyl-L-methionine zwitterion; has output hydron); 1 more

GO term: uroporphyrin-III C-methyltransferase activity
Catalysis of the reaction: uroporphyrinogen III + 2 S-adenosyl-L-methionine = precorrin-2 + 2 S-adenosyl-L-homocysteine + H+.
Identifier: GO:0004851
Parent terms: is a C-methyltransferase activity; is a S-adenosylmethionine-dependent methyltransferase activity
